Relations of Homo sapiens ADAMTS4 in MSigDB transcription factor motif sets, through Pathway Commons

ADAMTS4 has its expression controlled by EBF2; ELF2; ETS1; ETS2; ETV4; ETV7; ITGAL; KLF12; LEF1; MAZ; NR1H3; PITX2; REPIN1; RUNX1; RXRB; SMAD4; STAT5A; STAT5B; TP53; VDR; ZEB1.